glucosyltransferase activity
Danio rerio, Gene Ontology annotations

Catalysis of the transfer of a glucosyl group to an acceptor molecule, typically another carbohydrate or a lipid.

Identifier: GO:0046527
Parent terms: is a hexosyltransferase activity
Child terms with annotated genes: dolichyl-phosphate-glucose-glycolipid alpha-glucosyltransferase activity (2); alpha-1,4-glucan glucosyltransferase (NDP-glucose donor) activity (1); UDP-glucosyltransferase activity (6)
Aspect: molecular function
Evidence codes: IBA biological aspect of ancestor; IEA electronic annotation; ISS sequence or structural similarity

Genes annotated directly (4):
- alg6 (ALG6 alpha-1,3-glucosyltransferase): enables, ISS
- gba1 (glucosylceramidase beta 1): enables, IEA
- glt8d1 (glycosyltransferase 8 domain containing 1): enables, IBA
- poglut2 (protein O-glucosyltransferase 2): enables, IBA

Further genes annotated to more specific terms (6):
- gyg2 (glycogenin 2)
- uggt1 (UDP-glucose glycoprotein glucosyltransferase 1)
- uggt2 (UDP-glucose glycoprotein glucosyltransferase 2)
- alg10 (ALG10 alpha-1,2-glucosyltransferase)
- gys2 (glycogen synthase 2)
- alg5 (ALG5 dolichyl-phosphate beta-glucosyltransferase)
